Gene set: GOBP_CELLULAR_RESPONSE_TO_COCAINE
Species: Homo sapiens
Database: MSigDB 2026.2.Hs, GO biological process
Description: cellular response to cocaine
Exact source: GO:0071314

Members (7):
ACOD1, CCNA2, CRHBP, SLC1A1, SLC1A2, SLC1A3, TGM2
